establishment of glial blood-brain barrier
Canis lupus familiaris, Gene Ontology annotations

Establishment of the glial barrier between the blood and the brain. The glial cells in the brain are packed tightly together preventing the passage of most molecules from the blood into the brain. Only lipid soluble molecules or those that are actively transported can pass through the blood-brain barrier.

Identifier: GO:0060857
Synonyms: establishment of glial BBB; establishment of glial blood/brain barrier
Parent terms: is a glial cell development; is a establishment of blood-brain barrier
Aspect: biological process
Evidence codes: IEA electronic annotation

Genes annotated directly (1):
- MXRA8 (matrix remodeling associated 8): involved in, IEA
